# mitochondrial [2Fe-2S] assembly complex

Organism: Drosophila melanogaster
Source: Gene Ontology annotations
Aspect: cellular component
Evidence codes: IDA direct assay; IEA electronic annotation; IPI physical interaction; ISS sequence or structural similarity

A protein complex capable of forming 2Fe-2S clusters in mitochondria. In humans it consists of ISCU, NFS1, LYRM4, NDUFAB1 and FXN.

Genes annotated directly (5):
- bcn92 (bcn92): part of, IPI with Nfs1 PMID:29491838
- fh (frataxin): part of, ISS PMID:29491838
- IscU (Iron-sulfur cluster assembly enzyme): part of, IDA PMID:29491838
- ND-ACP (NADH dehydrogenase (ubiquinone) acyl carrier protein): part of, ISS
- Nfs1 (Nfs1 cysteine desulfurase): part of, IPI with bcn92 PMID:29491838; IEA

Identifier: GO:0099128
Synonyms: mitochondrial ISCU complex
Parent terms: is a mitochondrial protein-containing complex; is a L-cysteine desulfurase complex; is a iron-sulfur cluster assembly complex
